Organism: Homo sapiens
Source: miEAA, TissueAtlas mature

microRNAs (872):
hsa-miR-126-3p, hsa-miR-1285-3p, hsa-miR-424-3p, hsa-miR-4749-3p, hsa-miR-4652-3p, hsa-miR-4727-3p, hsa-miR-4721, hsa-miR-3130-3p, hsa-miR-4697-5p, hsa-miR-4707-5p, hsa-miR-18b-3p, hsa-miR-5008-5p, hsa-miR-4259, hsa-miR-6075, hsa-miR-4486, hsa-miR-30c-5p, hsa-miR-6507-5p, hsa-miR-601, hsa-miR-4526, hsa-miR-4666b, hsa-miR-326, hsa-miR-4788, hsa-miR-4730, hsa-miR-877-5p, hsa-miR-361-3p,
hsa-miR-1238-5p, hsa-miR-6088, hsa-miR-758-5p, hsa-miR-4651, hsa-miR-197-5p, hsa-miR-582-5p, hsa-miR-4793-3p, hsa-miR-4421, hsa-miR-374a-5p, hsa-miR-484, hsa-miR-301a-3p, hsa-miR-4768-3p, hsa-miR-181a-5p, hsa-miR-22-5p, hsa-miR-3148, hsa-miR-16-5p, hsa-miR-564, hsa-miR-129-5p, hsa-miR-4462, hsa-miR-4716-3p, hsa-let-7c-5p, hsa-miR-4687-3p, hsa-miR-126-5p, hsa-miR-6722-3p, hsa-miR-29b-3p,
hsa-miR-219a-5p, hsa-miR-4700-5p, hsa-miR-195-3p, hsa-miR-1255b-5p, hsa-miR-6511b-3p, hsa-miR-500a-5p, hsa-miR-3944-5p, hsa-miR-146a-5p, hsa-miR-939-5p, hsa-miR-6503-3p, hsa-miR-221-3p, hsa-miR-10b-3p, hsa-miR-660-3p, hsa-miR-432-5p, hsa-miR-548c-3p, hsa-miR-5100, hsa-miR-4290, hsa-miR-4767, hsa-miR-4317, hsa-miR-595, hsa-miR-4738-3p, hsa-miR-4682, hsa-miR-1234-3p, hsa-miR-127-3p, hsa-miR-940,
hsa-miR-4728-5p, hsa-miR-6716-3p, hsa-miR-184, hsa-miR-3923, hsa-miR-4261, hsa-miR-4648, hsa-miR-377-3p, hsa-miR-373-5p, hsa-miR-29c-5p, hsa-miR-423-5p, hsa-miR-583, hsa-miR-3616-3p, hsa-miR-4443, hsa-miR-10b-5p, hsa-miR-5696, hsa-miR-23c, hsa-miR-125a-3p, hsa-miR-1237-3p, hsa-miR-4251, hsa-miR-451b, hsa-miR-4312, hsa-miR-4433a-3p, hsa-miR-4322, hsa-miR-375-3p, hsa-miR-4700-3p,
hsa-miR-136-5p, hsa-miR-4482-3p, hsa-miR-152-3p, hsa-miR-4701-3p, hsa-miR-3064-5p, hsa-miR-4494, hsa-miR-4654, hsa-miR-4534, hsa-miR-516a-5p, hsa-miR-525-3p, hsa-miR-145-3p, hsa-miR-6071, hsa-miR-330-3p, hsa-miR-188-5p, hsa-miR-4676-5p, hsa-miR-4282, hsa-miR-548ap-3p, hsa-miR-99b-5p, hsa-miR-19b-3p, hsa-miR-4716-5p, hsa-miR-4324, hsa-miR-4436b-3p, hsa-miR-6084, hsa-miR-338-5p, hsa-miR-4513,
hsa-miR-3137, hsa-miR-374b-5p, hsa-miR-4667-5p, hsa-miR-1273c, hsa-miR-664b-5p, hsa-miR-425-3p, hsa-miR-150-5p, hsa-miR-148b-3p, hsa-miR-3667-5p, hsa-miR-150-3p, hsa-miR-6515-5p, hsa-miR-3663-5p, hsa-miR-1246, hsa-miR-501-3p, hsa-miR-186-5p, hsa-miR-4660, hsa-miR-5001-5p, hsa-miR-664b-3p, hsa-miR-3622b-5p, hsa-miR-1229-3p, hsa-miR-4508, hsa-miR-4749-5p, hsa-let-7b-5p, hsa-miR-130b-3p, hsa-miR-135a-5p,
hsa-miR-128-3p, hsa-miR-575, hsa-miR-378c, hsa-miR-3682-3p, hsa-miR-20b-5p, hsa-miR-6716-5p, hsa-miR-1973, hsa-miR-548ae-3p, hsa-miR-4690-5p, hsa-miR-4717-3p, hsa-miR-4481, hsa-miR-3162-5p, hsa-miR-3935, hsa-miR-1203, hsa-miR-5584-5p, hsa-miR-4472, hsa-miR-4763-3p, hsa-miR-4672, hsa-miR-198, hsa-miR-4632-5p, hsa-miR-345-3p, hsa-miR-193a-3p, hsa-miR-1299, hsa-miR-4697-3p, hsa-miR-3689b-3p,
hsa-miR-1185-1-3p, hsa-miR-454-3p, hsa-miR-4646-3p, hsa-miR-602, hsa-miR-513c-5p, hsa-miR-212-3p, hsa-miR-3187-3p, hsa-miR-2114-3p, hsa-miR-4710, hsa-miR-671-5p, hsa-miR-5587-5p, hsa-miR-151a-5p, hsa-miR-1225-5p, hsa-miR-211-3p, hsa-miR-181d-5p, hsa-miR-551b-3p, hsa-miR-663a, hsa-miR-513a-3p, hsa-miR-296-5p, hsa-miR-4784, hsa-miR-518e-5p, hsa-miR-4298, hsa-miR-2276-3p, hsa-miR-1914-3p, hsa-miR-4538,
hsa-miR-640, hsa-miR-598-3p, hsa-miR-659-3p, hsa-miR-181c-5p, hsa-miR-4725-5p, hsa-miR-3186-3p, hsa-miR-1249-3p, hsa-miR-379-5p, hsa-miR-3692-5p, hsa-miR-6069, hsa-miR-365a-3p, hsa-miR-194-5p, hsa-miR-6134, hsa-miR-3158-5p, hsa-miR-610, hsa-miR-196b-5p, hsa-miR-1185-2-3p, hsa-miR-4476, hsa-miR-297, hsa-miR-4300, hsa-miR-662, hsa-miR-1275, hsa-miR-4787-3p, hsa-miR-4535, hsa-miR-548q,
hsa-miR-5585-3p, hsa-miR-3663-3p, hsa-miR-3945, hsa-miR-25-3p, hsa-miR-339-3p, hsa-miR-151a-3p, hsa-miR-149-3p, hsa-miR-3163, hsa-miR-3158-3p, hsa-miR-26b-5p, hsa-miR-4755-3p, hsa-miR-1224-5p, hsa-miR-718, hsa-miR-4296, hsa-miR-3976, hsa-miR-4748, hsa-miR-551b-5p, hsa-miR-6512-5p, hsa-miR-4489, hsa-miR-4429, hsa-miR-631, hsa-miR-199a-3p, hsa-miR-1304-3p, hsa-miR-1202, hsa-miR-623,
hsa-miR-3617-5p, hsa-miR-144-5p, hsa-miR-4418, hsa-miR-122-5p, hsa-miR-32-3p, hsa-miR-486-5p, hsa-miR-5196-3p, hsa-miR-4701-5p, hsa-miR-200a-5p, hsa-miR-4800-5p, hsa-miR-378f, hsa-miR-937-5p, hsa-miR-769-3p, hsa-miR-4634, hsa-miR-5088-5p, hsa-miR-711, hsa-miR-4776-5p, hsa-miR-4740-5p, hsa-miR-3650, hsa-miR-324-3p, hsa-miR-1268a, hsa-miR-29c-3p, hsa-miR-548aj-3p, hsa-miR-4689, hsa-miR-30b-3p,
hsa-miR-937-3p, hsa-miR-4463, hsa-miR-155-5p, hsa-miR-3154, hsa-miR-320a-3p, hsa-miR-574-3p, hsa-miR-6130, hsa-miR-200b-5p, hsa-miR-548x-3p, hsa-miR-6165, hsa-miR-4786-3p, hsa-miR-4668-5p, hsa-miR-4488, hsa-miR-483-3p, hsa-let-7d-5p, hsa-miR-500a-3p, hsa-miR-4428, hsa-miR-4311, hsa-miR-516b-5p, hsa-miR-23b-3p, hsa-miR-224-5p, hsa-miR-320e, hsa-miR-4483, hsa-miR-205-5p, hsa-miR-6515-3p,
hsa-miR-4533, hsa-miR-4313, hsa-miR-5703, hsa-miR-3155a, hsa-miR-3652, hsa-miR-4253, hsa-miR-4516, hsa-miR-148a-3p, hsa-miR-4655-3p, hsa-miR-1288-3p, hsa-miR-4444, hsa-miR-548aq-5p, hsa-miR-33a-5p, hsa-miR-563, hsa-miR-3147, hsa-miR-5571-5p, hsa-miR-429, hsa-miR-6511a-3p, hsa-miR-29a-3p, hsa-miR-4514, hsa-miR-5787, hsa-miR-1229-5p, hsa-miR-96-5p, hsa-miR-140-3p, hsa-miR-3177-5p,
hsa-miR-4466, hsa-miR-4688, hsa-miR-1910-5p, hsa-miR-215-5p, hsa-miR-23a-3p, hsa-miR-4487, hsa-miR-936, hsa-miR-548am-5p, hsa-miR-30a-3p, hsa-miR-4737, hsa-miR-4713-3p, hsa-miR-204-5p, hsa-miR-21-5p, hsa-miR-6133, hsa-miR-1250-5p, hsa-miR-195-5p, hsa-miR-3188, hsa-miR-642b-3p, hsa-miR-539-5p, hsa-miR-6076, hsa-miR-10a-5p, hsa-miR-328-3p, hsa-miR-378j, hsa-miR-4315, hsa-miR-4484,
hsa-miR-3162-3p, hsa-miR-3654, hsa-miR-642a-3p, hsa-miR-766-3p, hsa-let-7f-5p, hsa-miR-545-3p, hsa-miR-648, hsa-miR-652-5p, hsa-miR-4515, hsa-miR-140-5p, hsa-miR-3960, hsa-miR-4286, hsa-miR-3665, hsa-miR-6126, hsa-miR-3180-5p, hsa-miR-1237-5p, hsa-miR-3189-5p, hsa-miR-30d-5p, hsa-miR-4485-3p, hsa-miR-4446-3p, hsa-miR-520b-3p, hsa-miR-1290, hsa-miR-1-3p, hsa-miR-3915, hsa-miR-512-3p,
hsa-miR-199b-5p, hsa-miR-6081, hsa-miR-502-3p, hsa-miR-4531, hsa-miR-200c-3p, hsa-miR-3125, hsa-miR-3934-3p, hsa-miR-2117, hsa-miR-4314, hsa-miR-34b-3p, hsa-miR-5684, hsa-miR-632, hsa-miR-345-5p, hsa-miR-455-3p, hsa-miR-1238-3p, hsa-miR-146b-5p, hsa-miR-3679-3p, hsa-miR-4284, hsa-miR-383-5p, hsa-miR-107, hsa-miR-371b-5p, hsa-miR-493-3p, hsa-miR-335-3p, hsa-miR-199a-5p, hsa-miR-362-5p,
hsa-miR-376a-3p, hsa-miR-378e, hsa-miR-1266-5p, hsa-miR-765, hsa-miR-19a-3p, hsa-miR-3193, hsa-miR-5195-5p, hsa-miR-4656, hsa-miR-4741, hsa-miR-154-5p, hsa-miR-4436b-5p, hsa-miR-103a-3p, hsa-miR-508-5p, hsa-miR-342-5p, hsa-miR-1228-5p, hsa-miR-2116-3p, hsa-miR-4442, hsa-miR-5196-5p, hsa-miR-18b-5p, hsa-miR-214-3p, hsa-miR-151b, hsa-miR-4758-3p, hsa-miR-3714, hsa-miR-135a-3p, hsa-miR-145-5p,
hsa-miR-654-5p, hsa-let-7f-1-3p, hsa-miR-1227-5p, hsa-miR-760, hsa-miR-490-5p, hsa-miR-1307-3p, hsa-miR-502-5p, hsa-miR-214-5p, hsa-miR-144-3p, hsa-miR-4451, hsa-miR-542-5p, hsa-miR-6511b-5p, hsa-miR-331-3p, hsa-miR-3187-5p, hsa-miR-3189-3p, hsa-miR-2277-3p, hsa-miR-1303, hsa-miR-6073, hsa-miR-548d-5p, hsa-miR-34c-5p, hsa-miR-498-5p, hsa-miR-4640-5p, hsa-miR-4665-5p, hsa-miR-5090, hsa-miR-143-3p,
hsa-miR-4785, hsa-miR-1306-3p, hsa-miR-548ai, hsa-miR-1915-5p, hsa-miR-186-3p, hsa-let-7i-5p, hsa-miR-200b-3p, hsa-miR-200a-3p, hsa-miR-622, hsa-miR-28-5p, hsa-miR-135b-5p, hsa-miR-365a-5p, hsa-miR-4507, hsa-miR-4685-5p, hsa-miR-22-3p, hsa-miR-3610, hsa-miR-3156-5p, hsa-miR-24-3p, hsa-miR-204-3p, hsa-miR-1295b-3p, hsa-miR-550a-5p, hsa-miR-142-5p, hsa-miR-3190-3p, hsa-miR-6510-5p, hsa-miR-6500-5p,
hsa-miR-3621, hsa-miR-4726-5p, hsa-miR-627-5p, hsa-miR-3648, hsa-miR-4753-5p, hsa-miR-519e-5p, hsa-miR-6074, hsa-miR-4496, hsa-miR-5700, hsa-miR-3937, hsa-miR-1321, hsa-miR-193a-5p, hsa-miR-5008-3p, hsa-miR-125a-5p, hsa-miR-197-3p, hsa-miR-4734, hsa-miR-499a-5p, hsa-miR-3177-3p, hsa-miR-3646, hsa-miR-4640-3p, hsa-miR-664a-3p, hsa-miR-1281, hsa-miR-1909-5p, hsa-miR-99b-3p, hsa-miR-6089,
hsa-miR-4731-3p, hsa-let-7e-5p, hsa-miR-2467-3p, hsa-miR-5685, hsa-miR-5189-5p, hsa-miR-218-5p, hsa-miR-6500-3p, hsa-miR-422a, hsa-miR-4706, hsa-miR-93-5p, hsa-miR-125b-1-3p, hsa-miR-4304, hsa-miR-557, hsa-miR-663b, hsa-miR-4674, hsa-miR-1915-3p, hsa-miR-424-5p, hsa-miR-100-5p, hsa-miR-605-5p, hsa-miR-3184-3p, hsa-miR-3620-5p, hsa-miR-21-3p, hsa-miR-638, hsa-miR-614, hsa-miR-4478,
hsa-miR-6511a-5p, hsa-miR-449a, hsa-miR-193b-5p, hsa-miR-138-2-3p, hsa-miR-337-3p, hsa-miR-2861, hsa-miR-33b-3p, hsa-miR-1226-5p, hsa-miR-887-3p, hsa-miR-365b-5p, hsa-miR-520e-3p, hsa-miR-4655-5p, hsa-miR-30a-5p, hsa-miR-625-5p, hsa-miR-934, hsa-miR-378d, hsa-miR-629-3p, hsa-miR-3135a, hsa-miR-320d, hsa-miR-658, hsa-miR-30e-3p, hsa-miR-3131, hsa-miR-149-5p, hsa-miR-767-3p, hsa-miR-3124-5p,
hsa-miR-3149, hsa-miR-4303, hsa-miR-550b-2-5p, hsa-miR-3917, hsa-miR-4271, hsa-miR-362-3p, hsa-miR-222-3p, hsa-miR-3713, hsa-miR-30c-1-3p, hsa-miR-4746-3p, hsa-miR-23a-5p, hsa-miR-550a-3-5p, hsa-miR-340-5p, hsa-miR-6131, hsa-miR-2278, hsa-miR-652-3p, hsa-miR-497-5p, hsa-miR-34a-5p, hsa-miR-5187-5p, hsa-miR-4732-5p, hsa-miR-3619-5p, hsa-miR-3934-5p, hsa-miR-670-5p, hsa-miR-4750-5p, hsa-miR-4725-3p,
hsa-miR-30c-2-3p, hsa-miR-4310, hsa-miR-3065-5p, hsa-miR-18a-5p, hsa-miR-4675, hsa-miR-4294, hsa-miR-191-3p, hsa-miR-4499, hsa-miR-921, hsa-miR-17-3p, hsa-miR-4657, hsa-miR-1323, hsa-miR-342-3p, hsa-miR-193b-3p, hsa-miR-4519, hsa-miR-5581-5p, hsa-miR-3198, hsa-miR-4430, hsa-miR-203a-3p, hsa-miR-455-5p, hsa-miR-125b-5p, hsa-miR-4633-5p, hsa-miR-30b-5p, hsa-miR-770-5p, hsa-miR-3651,
hsa-miR-6125, hsa-miR-3196, hsa-miR-4291, hsa-miR-513b-5p, hsa-miR-1208, hsa-miR-143-5p, hsa-miR-3185, hsa-miR-4269, hsa-miR-3659, hsa-miR-4323, hsa-miR-3677-3p, hsa-miR-584-5p, hsa-miR-3660, hsa-miR-4698, hsa-miR-3622a-5p, hsa-miR-1539, hsa-miR-485-3p, hsa-miR-452-5p, hsa-miR-3173-3p, hsa-miR-3689f, hsa-miR-378a-3p, hsa-miR-4470, hsa-miR-4539, hsa-miR-335-5p, hsa-miR-3620-3p,
hsa-miR-4715-5p, hsa-miR-4673, hsa-miR-5003-5p, hsa-miR-625-3p, hsa-miR-1260a, hsa-miR-762, hsa-miR-505-3p, hsa-miR-5572, hsa-miR-4642, hsa-miR-572, hsa-miR-187-5p, hsa-miR-6068, hsa-miR-4746-5p, hsa-miR-133a-3p, hsa-miR-4299, hsa-miR-129-2-3p, hsa-miR-1258, hsa-miR-15b-5p, hsa-miR-4769-3p, hsa-miR-378i, hsa-miR-4783-3p, hsa-miR-548f-3p, hsa-miR-27b-3p, hsa-miR-3911, hsa-miR-4665-3p,
hsa-miR-376c-3p, hsa-miR-526b-5p, hsa-miR-3689a-5p, hsa-miR-373-3p, hsa-miR-3150b-3p, hsa-miR-98-3p, hsa-miR-4433a-5p, hsa-miR-3680-3p, hsa-miR-101-3p, hsa-miR-194-3p, hsa-miR-370-3p, hsa-miR-1471, hsa-miR-1267, hsa-miR-3180-3p, hsa-miR-363-3p, hsa-miR-4265, hsa-miR-1285-5p, hsa-miR-141-3p, hsa-miR-4773, hsa-miR-5580-3p, hsa-miR-320c, hsa-miR-1236-5p, hsa-miR-4260, hsa-miR-4739, hsa-miR-4281,
hsa-miR-590-5p, hsa-miR-1825, hsa-miR-1233-5p, hsa-miR-483-5p, hsa-miR-518c-5p, hsa-miR-4787-5p, hsa-miR-4664-3p, hsa-miR-4638-5p, hsa-miR-3938, hsa-miR-4257, hsa-miR-130a-3p, hsa-miR-381-3p, hsa-miR-3117-3p, hsa-miR-4636, hsa-miR-3190-5p, hsa-miR-5003-3p, hsa-miR-4280, hsa-miR-338-3p, hsa-miR-206, hsa-miR-1228-3p, hsa-miR-4440, hsa-miR-3605-5p, hsa-miR-1307-5p, hsa-miR-17-5p, hsa-miR-3176,
hsa-miR-4468, hsa-miR-1181, hsa-miR-181b-5p, hsa-miR-324-5p, hsa-miR-4506, hsa-miR-500b-5p, hsa-miR-5010-5p, hsa-miR-361-5p, hsa-miR-766-5p, hsa-miR-139-3p, hsa-miR-3202, hsa-miR-1587, hsa-miR-4653-3p, hsa-miR-30e-5p, hsa-miR-133b, hsa-miR-3907, hsa-miR-5739, hsa-miR-1470, hsa-miR-3135b, hsa-miR-617, hsa-miR-34b-5p, hsa-miR-132-3p, hsa-miR-6717-5p, hsa-miR-183-5p, hsa-miR-548y,
hsa-miR-664a-5p, hsa-miR-1972, hsa-miR-4449, hsa-miR-4458, hsa-miR-7-5p, hsa-miR-192-5p, hsa-miR-4793-5p, hsa-miR-3675-3p, hsa-miR-181a-3p, hsa-miR-769-5p, hsa-miR-92a-3p, hsa-miR-1182, hsa-miR-3127-5p, hsa-miR-6724-5p, hsa-miR-3679-5p, hsa-miR-4644, hsa-miR-4455, hsa-miR-5010-3p, hsa-let-7b-3p, hsa-miR-6508-5p, hsa-miR-4728-3p, hsa-miR-423-3p, hsa-miR-16-2-3p, hsa-miR-223-3p, hsa-miR-6124,
hsa-miR-34c-3p, hsa-miR-4441, hsa-miR-4505, hsa-miR-3138, hsa-miR-3121-3p, hsa-miR-3926, hsa-miR-371a-5p, hsa-miR-4450, hsa-miR-501-5p, hsa-miR-518a-5p, hsa-miR-4778-5p, hsa-miR-636, hsa-miR-4733-5p, hsa-miR-382-5p, hsa-miR-1207-5p, hsa-miR-1260b, hsa-miR-3174, hsa-miR-15a-5p, hsa-miR-4436a, hsa-miR-933, hsa-miR-6507-3p, hsa-miR-1268b, hsa-miR-106b-5p, hsa-miR-125b-2-3p, hsa-miR-2392,
hsa-miR-202-3p, hsa-miR-1247-3p, hsa-miR-3194-5p, hsa-miR-885-5p, hsa-miR-630, hsa-miR-6720-3p, hsa-miR-4327, hsa-miR-4758-5p, hsa-miR-3918, hsa-miR-4465, hsa-miR-4530, hsa-miR-6509-5p, hsa-miR-4659a-3p, hsa-miR-574-5p, hsa-miR-494-3p, hsa-miR-634, hsa-miR-6085, hsa-miR-4649-3p, hsa-miR-4695-5p, hsa-miR-27a-3p, hsa-miR-4447, hsa-miR-660-5p, hsa-miR-29b-1-5p, hsa-miR-520d-3p, hsa-miR-3150b-5p,
hsa-miR-492, hsa-miR-6127, hsa-miR-6129, hsa-miR-3155b, hsa-miR-4707-3p, hsa-miR-28-3p, hsa-miR-6090, hsa-miR-5195-3p, hsa-miR-6132, hsa-miR-320b, hsa-miR-5708, hsa-miR-1291, hsa-miR-378b, hsa-miR-3161, hsa-miR-665, hsa-miR-4422, hsa-miR-3132, hsa-miR-1183, hsa-miR-4714-5p, hsa-miR-3141, hsa-miR-134-5p, hsa-miR-5006-5p, hsa-miR-4306, hsa-miR-3614-5p, hsa-miR-532-3p,
hsa-let-7g-5p, hsa-miR-5190, hsa-miR-3195, hsa-miR-185-5p, hsa-miR-4667-3p, hsa-miR-210-3p, hsa-miR-525-5p, hsa-miR-874-3p, hsa-miR-4769-5p, hsa-miR-4270, hsa-miR-99a-5p, hsa-miR-6718-5p, hsa-miR-4522, hsa-miR-4745-5p, hsa-miR-32-5p, hsa-miR-1276, hsa-miR-142-3p, hsa-miR-514b-5p, hsa-miR-1305, hsa-miR-98-5p, hsa-miR-4274, hsa-miR-5093, hsa-miR-6086, hsa-miR-708-5p, hsa-miR-3940-5p,
hsa-miR-6083, hsa-miR-3925-5p, hsa-miR-513a-5p, hsa-miR-4646-5p, hsa-let-7a-5p, hsa-miR-26a-5p, hsa-miR-29a-5p, hsa-miR-4647, hsa-miR-4497, hsa-miR-451a, hsa-miR-196a-5p, hsa-miR-4669, hsa-miR-939-3p, hsa-miR-532-5p, hsa-miR-5194, hsa-miR-4743-5p, hsa-miR-1469, hsa-miR-4502, hsa-miR-20a-5p, hsa-miR-378g, hsa-miR-1180-3p, hsa-miR-425-5p

microRNA set: lung
